# ubiquitin-dependent glycoprotein ERAD pathway

Organism: Candidozyma auris
Source: Gene Ontology annotations
Aspect: biological process
Evidence codes: IEA electronic annotation

An ERAD pathway whereby endoplasmic reticulum (ER)-resident glycoproteins are targeted for degradation. Includes differential processing of the glycoprotein sugar chains, retrotranslocation to the cytosol and degradation by the ubiquitin-proteasome pathway. A glycoprotein is a compound in which a carbohydrate component is covalently bound to a protein component.

Genes annotated directly (1):
- B9J08_003228: acts upstream of or within, IEA

Identifier: GO:0097466
Synonyms: ER-associated glycoprotein degradation; glycoprotein ERAD; gpERAD
Parent terms: is a glycoprotein catabolic process; is a ERAD pathway; is a response to glycoprotein
